Organism: Homo sapiens
Source: Enrichr library OMIM Expanded
Set type: genes associated with a disease
Resource: http://www.omim.org/downloads

Genes (85):
EGFR, AHR, PTPN13, VIPR1, HNF1B, GNAS, LHB, OPRD1, FUS, PIK3R1, CXCR2, AIP, TSHB, CDK1, JAK1, CGA, TSHR, TNFRSF11A, AXIN2, JAK2, PTPRK, NCOR2, ADCY1, KPNA2, PPARA,
BUB1, PPP2CA, CAV1, NR2F1, CCND1, CTNNB1, GTF2B, TNFSF11, PTK2, HSP90AA1, TFAP2A, IQGAP1, HDAC2, CRHR1, PTPRU, CEBPA, CLCN7, RGS18, CDX2, HNF1A, CTBP1, OSTM1, HMGA2, TCIRG1, CAV3,
DRD1, CSNK2A1, CREB1, HNF4A, ADCY5, PLAG1, ADORA2A, EP300, DRD2, PLEKHM1, RELA, ARNT, CREBBP, GNAQ, PTGIR, POU2F1, NFKB1, APC, THRA, NHERF1, AKAP13, STAT3, PRKACA, LHCGR, FOS,
GNAI2, GIPC1, ADCY2, ADRB2, LRP5, ARHGEF4, SMAD1, MEN1, IGF1R, CSNK2A2

Gene set: osteopetrosis
